GO term: CROP complex
Species: Saccharomyces cerevisiae S288C
Database: Gene Ontology annotations
Description: A complex involved in membrane fission during protein exchange in endo-lysosomal compartments. CROP joins members of two protein families: the peripheral subunits of retromer, a coat forming endosomal transport carriers, and membrane inserting PROPPINs.
Identifier: GO:0170071
Synonyms: Cutting Retromer-On-PROPPIN
Parent terms: is a protein-containing complex
Aspect: cellular component
Evidence codes: IDA direct assay

Genes annotated directly (4):
- PEP8 (retromer subunit PEP8): is active in, IDA PMID:35466426
- VPS29 (retromer subunit VPS29): is active in, IDA PMID:35466426
- ATG18 (phosphoinositide binding protein ATG18): is active in, IDA PMID:35466426
- VPS35 (retromer subunit VPS35): is active in, IDA PMID:35466426
